PMC6547541-13059 2019 1713 MOESM2 ESM.xlsx-Betw DN-Unnamed 40
Homo sapiens, Enrichr library Rummagene signatures

Study: PMC6547541
Set type: gene sets mined from supplementary tables of open-access papers
Resource: https://rummagene.com/

Labelled down (156):
ESR1 ESRRA F2RL1 FEV FKBP8 FLII GATA2 HAP1 HEXIM1 HGS HIF1A HMG20B HMGA1 HSF1 HSPA8 IARS1 IFITM1 IFITM3 IGF2 INSM1 IRAK1 IRF5 IRF7 JUN JUP
KIAA0232 KLHDC8A LAMA2 LMNA LMO4 LSM14A LUC7L2 MAF1 MAP3K5 MECP2 MED1 MED12 MKNK2 MMP2 MNDA MNT MRTFA MSX2 MUC1 MYBBP1A NEUROD1 NFE2L2 NFKB2 NFKBIL1 NFYC
NME1-NME2 NME2 NME2P1 NOTCH3 NPNT NR1H2 NR1H4 NR5A2 NUP88 OLFM1 OTUD7B OVOL1 PARP10 PAWR PBX1 PIH1D1 PIM1 PINK1 PIP4P2 PIWIL2 PPRC1 PRKAR1A PRKRA PRLR PRRX1
PSMB10 PSMD3 PSMD7 PTPN22 PYHIN1 RAB11B RAB27A RAB6A RAB6C RAB6D RALA RBM14 RBM14-RBM4 RBM15B RELA RHOG RNF25 RNF40 RUVBL2 S1PR3 SAFB SCRT2 SFRP5 SHROOM3 SIX2
SKIC2 SLC4A2 SLC9A1 SMAD1 SMAD6 SMARCC1 SMARCD1 SMO SNCA SNRPN SNURF SOD2 SPOP SPPL3 SRPK1 SRSF9 SSB SYNPO TADA3 TAF11 TAF6 TAGLN3 TANK TAPBP TBL1X
TBL1Y TCF3 TCIRG1 TGIF1 THOC5 TICAM1 TMEM203 TNIP1 TRADD TRAF7 TRIM32 TRIM38 TRIM9 TRPV4 TTLL3 TTYH3 TUBB4A UBA7 UBAP2 USP16 VPS72 WDR1 WDR5 WWC1 XRCC6
YAP1 ZBTB7A ZC3H12A ZNF207 ZNF598 ZNF704
